Organism: Drosophila melanogaster
Source: Gene Ontology annotations
Aspect: biological process
Evidence codes: IDA direct assay; IMP mutant phenotype

Genes annotated directly (10):
- AstC (Allatostatin C): involved in, IMP PMID:35140404
- Dh31 (Diuretic hormone 31): involved in, IMP PMID:35140404
- Ilp2 (Insulin-like peptide 2): involved in, IMP PMID:22876196
- InR (Insulin-like receptor): involved in, IMP PMID:11832249; IMP PMID:22876196
- Lk (Leucokinin): involved in, IMP PMID:20493701
- Lkr (Leucokinin receptor): involved in, IMP PMID:20493701
- Pi3K21B (Pi3K21B): involved in, IMP PMID:11832249
- Pi3K92E (Phosphatidylinositol 3-kinase 92E): involved in, IMP PMID:11832249
- ppk (pickpocket): involved in, IMP PMID:20630480
- RYa (RYamide): involved in, IDA PMID:21704020

Further genes annotated to more specific terms (1):
- Mip (Myoinhibiting peptide precursor)

GO term: negative regulation of feeding behavior
Any process that stops, prevents or reduces the frequency, rate or extent of feeding behavior.
Identifier: GO:2000252
Synonyms: negative regulation of behavioral response to food; negative regulation of behavioural response to food; negative regulation of feeding behaviour
Parent terms: is a negative regulation of behavior; is a regulation of feeding behavior
Regulates: negatively regulates feeding behavior
Child terms with annotated genes: negative regulation of eating behavior (1)
